# Charcot-Marie-Tooth disease axonal type 2Q

Organism: Homo sapiens
Source: Rat Genome Database disease ontology annotations
Evidence codes: IAGP association of genotype and phenotype; ISS sequence or structural similarity

A Charcot-Marie-Tooth disease type 2 that has material basis in a heterozygous loss-of-function mutation in the DHTKD1 gene on chromosome 10p14.

Genes annotated directly (1):
- DHTKD1 (dehydrogenase E1 and transketolase domain containing 1): IAGP from ClinVar; IAGP from OMIM; IAGP from ClinVar PMID:23141293; 3 more

Identifier: DOID:0110170
Synonyms: autosomal dominant Charcot-Marie-Tooth disease type 2Q; axonal Charcot-Marie-Tooth disease, autosomal dominant, type 2Q; Charcot-Marie-Tooth neuropathy, type 2Q; CMT2Q
Parent terms: is a Charcot-Marie-Tooth disease type 2; is a autosomal dominant disease
